Organism: Mus musculus
Source: Alliance of Genome Resources curated wild-type expression
Aspect: anatomical structure

Genes expressed here (2):
- Cdh15 (cadherin 15): (TS24, RNA in situ) PMID:9675053
- Pitrm1 (pitrilysin metallepetidase 1): (TS22, RNA in situ) PMID:19877269

Further genes annotated to more specific terms (44):
- Art5 (ADP-ribosyltransferase 5)
- Bcor (BCL6 interacting corepressor)
- Chrnd (cholinergic receptor, nicotinic, delta polypeptide)
- Chrne (cholinergic receptor, nicotinic, epsilon polypeptide)
- Chrng (cholinergic receptor, nicotinic, gamma polypeptide)
- Ckm
- Cyp3a11 (cytochrome P450, family 3, subfamily a, polypeptide 11)
- Des (desmin)
- Dll1 (delta like canonical Notch ligand 1)
- Dpyd (dihydropyrimidine dehydrogenase)
- Fgf6 (fibroblast growth factor 6)
- Fgfr4 (fibroblast growth factor receptor 4)
- Flnc (filamin C, gamma)
- Gpx7 (glutathione peroxidase 7)
- Homer1 (homer scaffolding protein 1)
- Homer2 (homer scaffolding protein 2)
- Homer3 (homer scaffolding protein 3)
- Itgav (integrin alpha V)
- Mc1r (melanocortin 1 receptor)
- Msc (musculin)
- Mstn (myostatin)
- Msx1 (msh homeobox 1)
- Myf5 (myogenic factor 5)
- Myf6 (myogenic factor 6)
- Myh1
- Myh2
- Myh4
- Myh7
- Myh8
- Myod1 (myogenic differentiation 1)
- Myog (myogenin)
- Nat10 (N-acetyltransferase 10)
- Pax7 (paired box 7)
- Pgk1 (phosphoglycerate kinase 1)
- Pitx2 (paired-like homeodomain transcription factor 2)
- Plpp7 (phospholipid phosphatase 7 (inactive))
- Pygm
- Ryr1
- Spry1 (sprouty RTK signaling antagonist 1)
- Spry2 (sprouty RTK signaling antagonist 2)
- Spry4 (sprouty RTK signaling antagonist 4)
- Tmem14c (transmembrane protein 14C)
- Tnnc1 (troponin C, cardiac/slow skeletal)
- Tnnc2 (troponin C2, fast)

Structure: masticatory muscle
Identifier: EMAPA:36951
Parent terms: part of cranial musculature
Child terms with annotated genes: masseter (38); temporalis (12); pterygoid (5)
